biliary tract cancer
Caenorhabditis elegans, Alliance of Genome Resources disease annotations

A hepatobiliary system cancer that results in malignant growth located in the gallbladder or located in the bile duct.

Identifier: DOID:4607
Synonyms: malignant tumour of biliary tract
Parent terms: is a hepatobiliary system cancer
Child terms with annotated genes: gallbladder cancer (26); bile duct cancer (91)
Evidence codes: IEA electronic annotation

Associated genes (1):
- nhr-2 (Nuclear hormone receptor family member nhr-2): marker via orthology, IEA based on PPARD (Hsa)

Further genes annotated to more specific terms (111):
aat-1, aat-2, aat-3, abts-1, acn-1, agt-1, apr-1, arx-1, B0205.4, bec-1, cdk-1, clec-86, cnp-2, cpi-1, cpi-2, crt-1, ctf-4, cyc-2.1, cyc-2.2, cyn-1, cyn-2, cyn-3, cyn-7, daf-18, daf-4,
dct-15, ddr-2, dpyd-1, elt-1, epg-9, exc-14, F11E6.8, F53E2.2, F56A4.3, F56A4.4, F59F5.3, glp-1, gpx-3, gpx-4, gpx-5, gsa-1, gst-1, gst-10, gst-23, gst-25, gst-41, hda-6, hsp-90, idh-1, idh-2,
ifd-2, jun-1, K03B8.6, K05B2.2, K08B4.7, K09A9.6, let-526, let-60, let-756, lin-12, lin-45, lrp-2, mes-2, mom-2, mrp-1, mrp-2, mrp-7, mthf-1, ncam-1, nex-2, nhr-159, nhr-188, nhr-189, nhr-253, obr-1,
pbrm-1, plr-1, ptc-1, ptc-3, R09H10.3, rac-2, rict-1, rme-2, rnt-1, set-16, sma-4, sox-2, T13H5.8, T22F3.12, tax-6, tra-1, trt-1, try-3, ubr-5, ugt-37, ugt-39, ugt-40, ugt-41, ugt-42, ugt-52,
ugt-61, ugt-62, xpo-1, Y38H6C.8, Y45G12C.3, Y46B2A.3, ZK697.8, zmp-2, zmp-3, zmp-5, zoo-1
